Compound: fingolimod
Species: Homo sapiens
Database: DrugCentral

Targets (5):
- S1PR5 (sphingosine-1-phosphate receptor 5): agonist; mechanism of action; pEC50 9.52; gpcr
- S1PR1 (sphingosine-1-phosphate receptor 1): agonist; mechanism of action; pEC50 9.52; gpcr
- S1PR4 (sphingosine-1-phosphate receptor 4): agonist; mechanism of action; pEC50 9.52; gpcr
- SGPL1 (sphingosine-1-phosphate lyase 1): pIC50 4.77; enzyme
- S1PR3 (sphingosine-1-phosphate receptor 3): agonist; mechanism of action; pEC50 8.52; gpcr
